Organism: Rattus norvegicus
Source: Reactome, Enrichment Map gene sets
Note: members projected from human orthologs

Genes (44):
Dusp6, Dusp3, Mapk9, Jun, Rps6ka5, Dusp7, Fos, Irak2, Irak1, Map2k4, Mapkapk3, Map2k3, Ppp2r1a, Mapk8, Tab2, Traf6, Rps6ka3, Ripk2, Ikbkg, Map3k7, Atf1, Vrk3, Map2k6, Map2k7, Ppp2ca,
Tab1, Atf2, Mapk7, Nod1, Mapkapk2, Rps6ka1, Ppp2r1b, Ube2v1l1, Mapk3, Dusp4, Mapk10, Ppp2cb, Mapk1, Tab3, Rps6ka2, Nod2, Mapk14, Ppp2r5d, Mapk11

Pathway: Interleukin-17 signaling
Identifier: 10184619
